motor neuron migration
Danio rerio, ZFIN single-gene phenotypes, by affected structure or process

The orderly movement of a motor neuron from one site to another. A motor neuron is an efferent neuron that passes from the central nervous system or a ganglion toward or to a muscle and conducts an impulse that causes movement.

Identifier: GO:0097475
Parent terms: is a neuron migration
Aspect: biological process

Genes whose perturbation gives this phenotype (5):
- nhsl1b (NHS-like 1b): (abnormal) nhsl1b<fh131/fh131>; rw0Tg (AB/TU) ZDB-PUB-130118-4
- hoxb1a (homeobox B1a): (disrupted) hoxb1a<sa1191/sa1191>; rw0Tg ZDB-PUB-180303-2; (decreased occurrence) hoxb1a<sa1191/sa1191>; rw0Tg ZDB-PUB-180303-2
- dusp6 (dual specificity phosphatase 6): (disrupted) EKW + MO3-dusp6 ZDB-PUB-180317-1
- dusp2 (dual specificity phosphatase 2): (disrupted) EKW + MO1-dusp2 ZDB-PUB-180317-1
- sfpq (splicing factor proline/glutamine-rich): (decreased process quality) sfpq<kg41/kg41>; ml2Tg ZDB-PUB-170411-8
